microRNA set: GO0030509 bmp signaling pathway
Species: Mus musculus
Database: miEAA, miRWalk GO mature

microRNAs (36):
- mmu-miR-503-5p
- mmu-miR-122-5p
- mmu-miR-26a-5p
- mmu-miR-149-5p
- mmu-miR-135a-5p
- mmu-let-7b-5p
- mmu-miR-1a-3p
- mmu-miR-15a-5p
- mmu-miR-370-3p
- mmu-miR-455-3p
- mmu-miR-124-3p
- mmu-miR-30e-5p
- mmu-miR-199a-3p
- mmu-miR-20a-5p
- mmu-miR-9-5p
- mmu-miR-758-3p
- mmu-miR-7578
- mmu-miR-223-3p
- mmu-miR-106b-5p
- mmu-miR-27b-3p
- mmu-miR-425-5p
- mmu-miR-324-3p
- mmu-miR-17-5p
- mmu-miR-16-5p
- mmu-miR-18a-5p
- mmu-miR-23b-3p
- mmu-miR-7b-5p
- mmu-miR-181a-5p
- mmu-miR-301b-3p
- mmu-miR-206-3p
- mmu-miR-34c-5p
- mmu-miR-541-5p
- mmu-miR-24-3p
- mmu-miR-26b-5p
- mmu-miR-340-5p
- mmu-miR-29b-3p
